Organism: Drosophila melanogaster
Source: Alliance of Genome Resources curated wild-type expression

Genes expressed here (12):
- da (daughterless): (larval stage, western) PMID:8217842
- disco (disconnected): (early third instar larval stage, RNA in situ) PMID:17643406
- disco-r (disco-related): (early third instar larval stage, RNA in situ) PMID:17643406
- ds (dachsous): (third instar larval stage, in situ reporter) PMID:7601355
- EcR (Ecdysone receptor): (prepupal stage, immunohistochemistry) PMID:8324824
- heca (headcase): (third instar larval stage, in situ reporter) PMID:8575315
- mthl10 (methuselah-like 10): (embryonic stage 13, RNA in situ) PMID:22711569; (embryonic stage 11, RNA in situ) PMID:22711569; 1 more
- pb (proboscipedia): (third instar larval stage, immunohistochemistry) PMID:7635058; (third instar larval stage, in situ reporter) PMID:7635058; 2 more
- rn (rotund): (prepupal stage P1, RNA in situ) PMID:2496007; (prepupal stage P2, RNA in situ) PMID:2496007
- Scr (Sex combs reduced): (larval stage, RNA in situ) PMID:2450726; (third instar larval stage, immunohistochemistry) PMID:3117618
- ss (spineless): (third instar larval stage, RNA in situ) PMID:9573046
- Ten-m (Tenascin major): (wandering third instar larval stage, immunohistochemistry) PMID:9142491

Structure: labial disc
Imaginal disc that, in the adult, gives rise to the proboscis, including the prementum, prestomal cavity, labellum, labellar cap and pseudotrachea (Cohen, 1993).
Identifier: FBbt:00001764
Parent terms: is a imaginal disc; part of larval labial segment
